response to zinc ion
Homo sapiens, Harmonizome dataset GO Biological Process Annotations 2015

Any process that results in a change in state or activity of a cell or an organism (in terms of movement, secretion, enzyme production, gene expression, etc.) as a result of a zinc ion stimulus. (Gene Ontology, GO_0010043)

Link: http://amigo.geneontology.org/amigo/term/GO:0010043
Set type: biological process

Genes (40):
MT1A, VCAM1, DDX19A, GGH, HVCN1, S100A8, SLC18A2, ASS1, SLC30A5, CREB1, MT1B, MT1H, P2RX7, MT1E, KCNK3, S100A9, MT1G, AANAT, BGLAP, PTEN, D2HGDH, TSPO, HAAO, MT2A, LCK,
ZACN, CPS1, OTC, CA2, MT1X, PLN, MT1M, KRT14, MT1F, APOBEC1, SOD2, ATP7A, TH, CRIP1, ARG1
